GeneRIF Biological Term Annotations
Organism: Homo sapiens
Source: Harmonizome
Statements describing functions of genes distilled from biomedical publications

CYP1A1, CYP1A2, CYP1B1 (biphenyl)
MIR29A, SAPCD2 (p423)
MIR23B, MIR24-1, MIR24-2, MIR27A, PSAP (mir23b27b24)
HAMP, MIR122, MTF1, TNFSF10 (mres)
AHNAK, CRYAB, TTN (pevk)
FADD, HLA-A, HLA-B, SPP1 (conspicuously)
EIF4EBP1, MTOR, RPTOR (tos)
MIR137, MIR181C, PTGS2, SMPD1, SPTLC1, SPTLC2 (spt)
CHTOP, CXCR4, HBG2, MYB, SPI1 (friend)
CCR5, GSTM3, SLC4A1, TBXAS1 (sao)
CXCL8, EPO, IL6, TNF (epoetin)
DPP4, NOS3 (vildagliptin)
MOCS3, NFS1 (mocs3; molybdenum cofactor synthesis 3. Molybdenum cofactor (MoCo) is necessary for the function of all molybdoenzymes. The protein encoded by this gene adenylates and activates molybdopterin synthase, an enzyme required for biosynthesis of MoCo. This gene contains no introns. A pseudogene of this gene is present on chromosome 14. [provided by RefSeq, Nov 2012] (NCBI Entrez Gene Database, 27304))
HBA2, INS, KCNMA1, TTN (spring)
GRB2, MIR376A1, MIR376C, NODAL, SMAD4, TGFB1 (mir376c)
EPM2A, NHLRC1, PPP1R3C, PPP1R3D (glycogenic)
FOXC2, GJA1, GJB2, IGF2, MSLN, SPAST (arachnoid)
HTR2A, HTR2C (p00036)
MTHFR, TNF (antirheumatic)
CYP2D6, CYP3A4 (oxymorphone)
FXYD2, FXYD3 (fxyd)
PTPN14, TGFB1 (pez)
PGK1, PLAUR (pgk)
IGF1R, PPP1R13L, TP53, TP63, TP73 (p63p73)
SNCA, TBP (scas)
BDNF, DAO, DRD4 (chlorpromazine; A substituted phenothiazine in which the ring nitrogen at position 10 is attached to C-3 of an N,N-dimethylpropanamine moiety. (Chemical Entities of Biological Interest Ontology, CHEBI_3647))
DMP1, FGF23, PHEX, SLC34A3 (hypophosphataemic)
COL2A1, SOX9 (pierre)
AKT1, BAD, CCNB1, CDK1, ESR1, PTGS2 (myricetin; A hexahydroxyflavone that is flavone substituted by hydroxy groups at positions 3, 3', 4', 5, 5' and 7. It has been isolated from the leaves of Myrica rubra and other plants. (Chemical Entities of Biological Interest Ontology, CHEBI_18152))
CKM, DMD, KDR, MYH10, SLC7A1, TGFB1 (mdx)
